# cupric reductase (NADH) activity

Organism: Saccharomyces cerevisiae S288C
Source: Gene Ontology annotations
Aspect: molecular function
Evidence codes: IDA direct assay; IMP mutant phenotype

Catalysis of the reaction: 2 Cu2+ + NADH = 2 Cu+ + H+ + NAD+.

Genes annotated directly (2):
- HHT2 (histone H3): enables, IDA (part of intracellular copper ion homeostasis; part of aerobic respiration; has input copper(2+); has output copper(1+)) PMID:32631887; IMP (part of intracellular copper ion homeostasis; part of aerobic respiration; has input copper(2+); has output copper(1+)) PMID:32631887
- HHT1 (histone H3): enables, IDA (part of intracellular copper ion homeostasis; part of aerobic respiration; has input copper(2+); has output copper(1+)) PMID:32631887; IMP (part of intracellular copper ion homeostasis; part of aerobic respiration; has input copper(2+); has output copper(1+)) PMID:32631887

Identifier: GO:0008823
Parent terms: is a oxidoreductase activity, acting on metal ions, NAD or NADP as acceptor
